Organism: Homo sapiens
Source: CellMarker 2.0
Tissue: Articular Cartilage
Condition: normal

Marker genes (4):
- CKS2 (CDC28 protein kinase regulatory subunit 2): experiment (PMID 30026257)
- HMOX1 (heme oxygenase 1): experiment (PMID 30026257)
- TMEM176A (transmembrane protein 176A): experiment (PMID 30026257)
- TUBB4B (tubulin beta 4B class IVb): experiment (PMID 30026257)

Cell type: Regulatory chondrocyte, Articular Cartilage
Papers: Single-cell RNA-seq analysis reveals the progression of human osteoarthritis. Annals of the rheumatic diseases 2019 (PMID 30026257)
